MP_INCREASED_PULMONARY_VENTILATION
Mus musculus, MSigDB 2026.2.Mm, Mammalian Phenotype Ontology

increase in the respiratory minute volume, or the total volume of gas per minute inspired or expired expressed in liters per minute; refers to the exchange of air between the total respiratory space and the environment

Exact source: MP:0005575

Members (17):
- Ache (acetylcholinesterase)
- Cdh26 (cadherin-like 26)
- Chrnb2 (cholinergic receptor nicotinic beta 2 subunit)
- Crybb3 (crystallin, beta B3)
- Drd2 (dopamine receptor D2)
- Egln1 (egl-9 family hypoxia-inducible factor 1)
- Epo (erythropoietin)
- Gpank1 (G patch domain and ankyrin repeats 1)
- Il13 (interleukin 13)
- Kcnj3 (potassium inwardly-rectifying channel, subfamily J, member 3)
- Lta (lymphotoxin A)
- Nadsyn1 (NAD synthetase 1)
- Nipal3 (NIPA-like domain containing 3)
- Nos1 (nitric oxide synthase 1, neuronal)
- Phox2a (paired-like homeobox 2a)
- Semg1 (semenogelin 1)
- Trappc2 (trafficking protein particle complex 2)
